# Hypocalcified amelogenesis imperfecta

Organism: Homo sapiens
Source: Orphanet rare diseases and associated genes

Associated genes (5):
- SLC24A4 (solute carrier family 24 member 4): disease-causing germline mutation(s), PMID:23375655
- RELT (RELT TNF receptor): disease-causing germline mutation(s) (loss of function), PMID:30506946
- SACK1H (scaffolding CK1 anchoring protein H): disease-causing germline mutation(s), PMID:18252228
- ITGB6 (integrin subunit beta 6): disease-causing germline mutation(s), PMID:24319098
- AMTN (amelotin): disease-causing germline mutation(s), PMID:27412008

Identifier: ORPHA:100032
Parent terms: is a Amelogenesis imperfecta
